# Eif2s1

Organism: Mus musculus
Source: miEAA, miRTarBase mature

microRNAs (22):
- mmu-miR-466a-5p
- mmu-miR-410-3p
- mmu-miR-466i-3p
- mmu-miR-466e-5p
- mmu-miR-329-3p
- mmu-miR-466o-3p
- mmu-miR-297a-5p
- mmu-miR-196b-5p
- mmu-miR-466p-5p
- mmu-miR-467f
- mmu-miR-1839-5p
- mmu-miR-297c-5p
- mmu-miR-466m-3p
- mmu-miR-669f-3p
- mmu-miR-331-5p
- mmu-miR-1187
- mmu-miR-466f-3p
- mmu-miR-344e-3p
- mmu-miR-344d-3p
- mmu-miR-362-3p
- mmu-miR-297b-5p
- mmu-miR-196a-5p
